# ICD10:E039

Organism: Homo sapiens
Source: DISEASES (Jensen lab), knowledge channel; confidence from 1 to 5

Genes annotated directly (1):
- SLC26A4 (solute carrier family 26 member 4): confidence 5, MedlinePlus

Genes annotated directly: confidence 5, MedlinePlus | confidence 4, UniProtKB-KW (12):
- DUOX2 (dual oxidase 2)
- DUOXA2 (dual oxidase maturation factor 2)
- IYD (iodotyrosine deiodinase)
- NKX2-5 (NK2 homeobox 5)
- PAX8 (paired box 8)
- SLC5A5 (solute carrier family 5 member 5)
- TG (thyroglobulin)
- THRA (thyroid hormone receptor alpha)
- TPO (thyroid peroxidase)
- TRHR (thyrotropin releasing hormone receptor)
- TSHB (thyroid stimulating hormone subunit beta)
- TSHR (thyroid stimulating hormone receptor)

Genes annotated directly: confidence 4, UniProtKB-KW (7):
IRS4, FOXE1, NKX2-1, TBL1X, KMT2D, GLIS3, IGSF1
